dvl2
Homo sapiens, Harmonizome dataset GeneRIF Biological Term Annotations

dishevelled segment polarity protein 2. This gene encodes a member of the dishevelled (dsh) protein family. The vertebrate dsh proteins have approximately 40% amino acid sequence similarity with Drosophila dsh. This gene encodes a 90-kD protein that undergoes posttranslational phosphorylation to form a 95-kD cytoplasmic protein, which may play a role in the signal transduction pathway mediated by multiple Wnt proteins. The mechanisms of dishevelled function in Wnt signaling are likely to be conserved among metazoans. [provided by RefSeq, Jul 2008] (NCBI Entrez Gene Database, 1856)

Set type: biological term
Association: gene-biological term associations from literature-supported statements describing functions of genes
Measurement: association by literature curation

Genes (22):
ARRB1, ARRB2, CSNK1E, CTNNB1, DACT1, DVL1, DVL2, DVL3, F2R, IRS1, IRS2, ITCH, LRP6, MAP1LC3A, PLK1, PRKCI, PROC, RAB35, RIPK4, RNF185, SQSTM1, WNT3A
